YgbI iModulon
Escherichia coli K-12 MG1655, iModulonDB, dataset precise278

Function: Unknown Function
Category: Regulator Discovery
Method: independent component analysis of an RNA expression compendium
Expression variance explained: 0.00%

Member genes:
- araA (b0062): L-arabinose isomerase [Carbohydrate transport and metabolism]
- glxR (b0509): tartronate semialdehyde reductase 2 [Lipid transport and metabolism]
- dmlA (b1800): D-malate/3-isopropylmalate dehydrogenase (decarboxylating) [Energy production and conversion]
- ygbJ (b2736): putative L-threonate dehydrogenase [Lipid transport and metabolism]
- ygbK (b2737): putative 3-oxo-tetronate kinase YgbK [Function unknown]
- ygbL (b2738): putative 3-oxo-tetronate 4-phosphate decarboxylase YgbL [Carbohydrate transport and metabolism]
- ygbM (b2739): putative 2-oxo-tetronate isomerase YgbM [Carbohydrate transport and metabolism]
- ygbN (b2740): putative transporter YgbN [Amino acid transport and metabolism]
- kduI (b2843): 5-dehydro-4-deoxy-D-glucuronate isomerase [Carbohydrate transport and metabolism]
